# 3' overhang single-stranded DNA endonuclease activity

Organism: Aspergillus nidulans FGSC A4
Source: Gene Ontology annotations
Aspect: molecular function
Evidence codes: IBA biological aspect of ancestor

Catalysis of the hydrolysis of ester linkages within 3' overhang single-stranded deoxyribonucleic acid by creating internal breaks.

Genes annotated directly (1):
- ANIA_08713 (ssDNA endodeoxyribonuclease RAD1): contributes to, IBA

Identifier: GO:1990599
Synonyms: 3' overhang single-stranded DNA endodeoxyribonuclease activity
Parent terms: is a single-stranded DNA endonuclease activity
